GO0050764 regulation of phagocytosis
Rattus norvegicus, miEAA, miRWalk GO mature

microRNAs (3):
- rno-miR-125a-5p
- rno-miR-125a-3p
- rno-miR-455-5p
